myristoyl-CoA ligase activity
Candida albicans SC5314, Gene Ontology annotations

Catalysis of the reaction: ATP + myristic acid + CoA = AMP + diphosphate + myristoyl-CoA.

Identifier: GO:0090432
Synonyms: myristoyl-CoA synthetase activity
Parent terms: is a long-chain fatty acid-CoA ligase activity
Aspect: molecular function
Evidence codes: IEA electronic annotation

Genes annotated directly (1):
- FAA4 (long-chain fatty acid-CoA ligase): enables, IEA
